CENPBD1 (CENPB DNA-binding domain containing 1, pseudogene)
Homo sapiens, ChEA3 tissue library, breast

Content: genes co-expressed with the factor in samples of this tissue

Co-expressed genes (300):
ALKBH4 CRCP DNLZ RBM8A CHLSN MOCS3 OOEP KRT18P18 ALG1L1P RP11-480I12.9 MRM2 LLPH MRPS11 RNF223 FAHD1 ASCL2 METTL2A ZC3H18 NR2C2AP TAF11 AMD1P4 TACO1 KIN RP11-347C12.3 ENSA
RP11-566K19.12 RP11-345J4.5 RAD51C METTL6 CLBA1 TSGA13 RP3-382I10.3 PRMT6 SLC67A2 LYPD6B PRSS27 TEKT5 PCDHA13 DCLRE1B CHCHD5 BOLA1 LYRM2 CHRNA5 RP11-529A4.7 CICP27 KRT8P35 CDH15 AP4E1 RMI2 OR7E29P
DTNBP1 HDDC3 MARVELD3 PIGM GTF2E1 PFDN4 HSH2D VPS72 ALOX15 COA5 RP11-313C15.2 RP11-386I23.1 LYSET AP4B1 RP11-156F23.2 RP6-166C19.22 GID8 GPR27 RPL7P49 RFC2 AC062022.1 RP11-505K1.1 SEPTIN14P19 INSL3 RP11-222O23.1
RP1-321E8.4 CTAGE16P FBP1 ZNF402P AC096582.8 BMP10 TPTE2P6 SIGLEC31P VAPB BRI3BP CTD-2342I9.1 CICP20 RP1-249C1.1 OR2J1 OR13Z2P UBTFL7 PHB1P20 PDCL2 SLC20A1P3 EEF1GP3 AC073135.8 CICP6 AC011998.2 CHST13 RP5-905H7.10
RP5-1046G13.2 FABP5P6 CNDP1 OR6K5P RP11-758M4.3 CDT1 CICP1 SLC5A10 SLC20A1P2 AC114755.3 RP1-172N19.1 RP11-307N16.7 RP11-155N3.4 OR4R2P NDUFB4P9 SLC17A6 RTL8B FAM90A16 CBFA2T3 IGKV1OR2-11 IGKV1OR2-9 ADAD1P2 FXYD6P3 OR4T1P CSDC2
MRPS18B RP11-185H22.1 RPSAP67 SLC9B1P3 CLDN34 MGMT TUBD1 CYCSP23 TDH UGT1A11P RP11-513D4.1 OR1E2 MTND3P2 FAM166AP6 MAP2K6 RPL12P14 IGLVV-66 TRPC6P1 TUBA5P CUX2P1 THOC7 OR4R1P RP5-859I17.3 PNLIPP1 TIMM9P3
GMCL2 IGLV3-2 HOMER2P2 CR769776.3 TERF2IP RP11-70K10.2 RAE1 GS1-541M1.2 RP13-77O11.11 SSX8P DYNLL2 AC004129.7 RP1-263J7.2 ABCD1P3 RP11-402L1.12 AC018442.1 RP3-344J20.3 SF3A3P2 AMHR2 MTHFD2P5 AC009238.6 MRPS16P1 RP11-510P12.1 ADCK2 SRGNP1
MROH2A PHB1P7 CTB-23I7.3 RP11-81M19.3 PCLAF NBPF7P IGLVIV-66-1 IMP3P2 RP4-555N2.4 ODF4 AC013268.3 PRAMEF35P RP11-592H6.3 RP11-674E16.1 RP11-723O4.6 RP6-149D17.1 AP000867.14 ARF4P2 RP11-790J24.2 ANP32B LYPLA2P3 CDC50CP OR5K4 B3GALNT1P1 FAM3B
CTD-2108O9.4 AC092718.1 DNAJC30 RPL12P31 OR2L9P RP11-265D19.8 RPL23AP52 TARS2 DCTN5 MARVELD2 ADH5P2 WBP2P1 KCNH3 NGRN NHLRC1 KCNB2 TATDN1 OR4D10 CTD-2290C23.2 BCAS2 FAM217B COPS6 RP11-583F24.7 AC006390.4 HMCES
ST13P16 OSBPL2 CTSLP8 FAM86JP DBNDD1 PET117 UGT1A12P DIAPH1 NUDT7 GINS2 RP11-403I13.10 NOL4 RPL35AP32 RP11-794C22.2 MMAB SRPK2P1 DHTKD1 SPATA33 RP11-399F4.1 SCG5 RP11-766F14.2 ZNF157 CTD-2022H16.1 CEP15 AC005730.2
AC103563.2 ANKK1 RP11-179H18.5 ZRANB3 ZC3H10 ZNF890P SEPHS2 BTF3P15 SPATS2 RP13-228J13.9 IGBP1P4 BCL2L15 FAM74A4 SNRNP25 RP11-231E6.3 TMCC1P1 PDE6A RP11-704M14.2 CICP24 TEDC1 IL25 AC005178.1 EXD3 RP11-19J5.1 CTD-2060F24.1
TRAPPC2L RP11-325K19.3 TRAPPC5 OR2W2P KCNK5 AC005741.2 PNMA6B ATIC OR10Q1 FER1L6 SLC22A14 FABP5P1 CTBP2P7 DBF4 OR7E99P FTCDNL1 EEF2KMT RMND5B RP11-776A13.2 RP11-528A4.3 ATXN3L ZNRF1 HSPA8P13 IGHVII-43-1D GJB7
